Organism: Homo sapiens
Source: Harmonizome dataset GO Biological Process Annotations 2015
Set type: biological process

Genes (15):
- ALKBH8 (alkB homolog 8, tRNA methyltransferase)
- FTSJ1 (FtsJ RNA 2'-O-methyltransferase 1)
- METTL1 (methyltransferase 1, tRNA methylguanosine)
- METTL2A (methyltransferase 2A, tRNA N3-cytidine)
- METTL2B (methyltransferase 2B, tRNA N3-cytidine)
- NSUN2 (NOP2/Sun RNA methyltransferase 2)
- TRDMT1 (tRNA aspartic acid methyltransferase 1)
- TRMT1 (tRNA methyltransferase 1)
- TRMT10A (tRNA methyltransferase 10A)
- TRMT13 (tRNA methyltransferase 13)
- TRMT1L (tRNA methyltransferase 1L)
- TRMT5 (tRNA methyltransferase 5)
- TRMT61A (tRNA methyltransferase 61A)
- TRMT61B (tRNA methyltransferase 61B)
- WDR4 (WDR4 tRNA N7-guanosine methyltransferase non-catalytic subunit)

Set: trna methylation
The posttranscriptional addition of methyl groups to specific residues in a tRNA molecule. (Gene Ontology, GO_0030488)
Link: http://amigo.geneontology.org/amigo/term/GO:0030488
